# cell recognition

Organism: Homo sapiens
Source: miEAA, miRPathDB GO Biological process mature

microRNAs (4):
- hsa-miR-144-3p
- hsa-miR-490-5p
- hsa-miR-374c-3p
- hsa-miR-126-3p
